Organism: Homo sapiens
Source: DSigDB
Evidence: text mining of abstracts

Genes named with it (8):
- CASP3 (caspase 3): PMID 22272008, 22888225, 20035051, 20920327, 24144774, 21600974
- CDT1 (chromatin licensing and DNA replication factor 1): PMID 20472715, 22946104, 22946104, 23037811, 23637844, 23637844
- CSF3 (colony stimulating factor 3): PMID 20872003, 23781769, 21073974, 20511163, 24687301, 24687301
- CYREN (cell cycle regulator of NHEJ): PMID 21674650, 22156038, 20563833, 20860007, 21499558, 22467191
- MGMT (O-6-methylguanine-DNA methyltransferase): PMID 22040411, 20043672, 23662801, 20167086, 22888977, 24653629
- REXO1L1P (REXO1 like 1, pseudogene): PMID 22001324, 21183971, 23341578, 23204869, 20532186, 24704251
- SCARNA5 (small Cajal body-specific RNA 5): PMID 21296415, 21523388, 21332719, 23125026, 22760199, 19408974
- TP53 (tumor protein p53): PMID 20472715, 20472715, 20980775, 23125026, 22355509

Compound: carmustine
